Factor: ALKBH1 (alkB homolog 1, histone H2A dioxygenase)
Species: Homo sapiens
Database: ChIP-Atlas target genes
Method: ChIP-seq peaks within 1 kb of the transcription start site, averaged over public experiments; at most 1,000 genes are listed

Genes ranked by mean peak score (6):
SEC61G FANK1 HGC6.3 KLHDC8A RGPD3 POTEH
